Compounds and their targets, Probes & Drugs
Organism: Homo sapiens
Each line gives the genes, then the name.

SCN9A (biochemical pActivity 4.96) -> PD191463
SCN9A (biochemical pActivity 4.97; cellular pActivity 4.97) -> PD190283
SCN9A (biochemical pActivity 4.97; cellular pActivity 4.97) -> PD192379
SCN9A (biochemical pActivity 4.97; cellular pActivity 4.97) -> PD192407
SCN9A (biochemical pActivity 4.9; cellular pActivity 4.9) -> PD189433
SCN9A (biochemical pActivity 4.9; cellular pActivity 4.9) -> PD190128
SCN9A (biochemical pActivity 5.0) -> PD189353
SCN9A (biochemical pActivity 5.0) -> PD189386
SCN9A (biochemical pActivity 5.0) -> PD189403
SCN9A (biochemical pActivity 5.0) -> PD189520
SCN9A (biochemical pActivity 5.0) -> PD189527
SCN9A (biochemical pActivity 5.0) -> PD189535
SCN9A (biochemical pActivity 5.0) -> PD190203
SCN9A (biochemical pActivity 5.0) -> PD190207
SCN9A (biochemical pActivity 5.0) -> PD190272
SCN9A (biochemical pActivity 5.0) -> PD190606
SCN9A (biochemical pActivity 5.0) -> PD190608
SCN9A (biochemical pActivity 5.0) -> PD190723
SCN9A (biochemical pActivity 5.0) -> PD190724
SCN9A (biochemical pActivity 5.0) -> PD190725
SCN9A (biochemical pActivity 5.0) -> PD190726
SCN9A (biochemical pActivity 5.0) -> PD190842
SCN9A (biochemical pActivity 5.0) -> PD190848
SCN9A (biochemical pActivity 5.0) -> PD190856
SCN9A (biochemical pActivity 5.0) -> PD190981
SCN9A (biochemical pActivity 5.0) -> PD190993
SCN9A (biochemical pActivity 5.0) -> PD190994
SCN9A (biochemical pActivity 5.0) -> PD191116
SCN9A (biochemical pActivity 5.0) -> PD191127
SCN9A (biochemical pActivity 5.0) -> PD191128
SCN9A (biochemical pActivity 5.0) -> PD191250
SCN9A (biochemical pActivity 5.0) -> PD191255
SCN9A (biochemical pActivity 5.0) -> PD191256
SCN9A (biochemical pActivity 5.0) -> PD191354
SCN9A (biochemical pActivity 5.0) -> PD191355
SCN9A (biochemical pActivity 5.0) -> PD191362
SCN9A (biochemical pActivity 5.0) -> PD191363
SCN9A (biochemical pActivity 5.0) -> PD191461
SCN9A (biochemical pActivity 5.0) -> PD191462
SCN9A (biochemical pActivity 5.0) -> PD191473
